Organism: Homo sapiens
Source: Enrichr library Pfam InterPro Domains
Set type: genes whose proteins contain a domain or belong to a family
Resource: ftp://ftp.ebi.ac.uk/pub/databases/interpro/

Genes (15):
ALKBH8 AS3MT BUD23 COQ3 ECE2 IPR013216 LOC751071 METTL13 METTL27 NDUFAF5 PRMT3 TMT1A TMT1B TRMT2A TRMT9B

Gene set: Methyltransf 11
